GO term: nicotinamide metabolic process
Species: Canis lupus familiaris
Database: Gene Ontology annotations
Description: The chemical reactions and pathways involving nicotinamide, pyridine-3-carboxamide, the amide of nicotinic acid. It is a member of the B complex of vitamins and occurs widely in living organisms.
Identifier: GO:0006769
Synonyms: nicotinamide metabolism
Parent terms: is a alkaloid metabolic process; is a pyridine-containing compound metabolic process
Aspect: biological process
Evidence codes: IEA electronic annotation

Genes annotated directly (1):
- NNMT (nicotinamide N-methyltransferase): involved in, IEA
